Organism: Homo sapiens
Source: Harmonizome dataset COSMIC Cell Line Gene Mutation Profiles
Set type: cell line
Association: gene-cell line associations by mutation of gene in cell line
Measurement: gene mutation by data aggregation

Genes (2392):
A1CF, A4GNT, AADAC, AASDH, AASS, ABCA10, ABCA12, ABCA13, ABCA2, ABCA6, ABCA8, ABCA9, ABCB1, ABCC5, ABCC8, ABCC9, ABCD2, ABCF1, ABCF3, ABHD3, ABHD8, ABI3BP, ABL2, ACAD11, ACAD8,
ACBD4, ACBD5, ACBD7, ACER2, ACOT7, ACOT8, ACOX1, ACRBP, ACSL5, ACSM1, ACSM2A, ACSM4, ACSS1, ACSS2, ACTBL2, ACTG1, ACTL7A, ACTN4, ACTR3B, ACVR2A, ACVR2B, ADAM18, ADAM21, ADAM23, ADAM28,
ADAM29, ADAMTS16, ADAMTS17, ADAMTS20, ADAMTS9, ADAT1, ADCY1, ADCY10, ADCY5, ADCY8, ADGRA3, ADGRE1, ADGRF4, ADGRG7, ADGRL3, ADGRV1, ADH6, ADIG, ADPRH, ADRA1B, ADSL, ADSS2, AEBP1, AEBP2, AFAP1L2,
AFF3, AFP, AGAP5, AGBL5, AGO2, AGO3, AGO4, AGPAT1, AGTPBP1, AHCTF1, AKAP11, AKAP9, AKR1C3, AKR7L, AKT3, ALDH18A1, ALDH1A3, ALDH4A1, ALDH5A1, ALDOA, ALG1, ALG12, ALG13, ALG9, ALKBH3,
ALOX12B, ALS2, AMD1, AMDHD1, AMDHD2, AMIGO2, AMOTL2, AMT, ANAPC1, ANAPC4, ANG, ANGPTL3, ANK1, ANK2, ANK3, ANKFY1, ANKIB1, ANKMY2, ANKRD13B, ANKRD13D, ANKRD18A, ANKRD26, ANKRD28, ANKRD36, ANKRD45,
ANKRD49, ANKRD6, ANKRD60, ANKRD62, ANKS1A, ANLN, ANO10, ANO7, ANXA13, AOAH, AOX1, AP3B1, AP3M1, AP4E1, APBA1, APBB1, APLP1, APOL1, APPL1, AQR, ARFGEF2, ARHGAP10, ARHGAP30, ARHGAP32, ARHGAP35,
ARHGAP40, ARHGDIA, ARHGEF1, ARHGEF10, ARHGEF11, ARHGEF12, ARHGEF15, ARHGEF17, ARHGEF19, ARHGEF2, ARID1A, ARID2, ARK2C, ARMC9, ARPC1A, ARR3, ARRDC1, ARRDC3, ASCC2, ASCC3, ASIC4, ASPH, ASPHD2, ASTE1, ASTN2,
ATAD2, ATAT1, ATF4, ATF7IP2, ATG13, ATG4A, ATG7, ATL2, ATL3, ATM, ATP12A, ATP1A1, ATP1B1, ATP2B2, ATP2B3, ATP2C1, ATP2C2, ATP6V0A2, ATP6V0A4, ATP9A, ATR, ATRN, ATRNL1, ATXN2, ATXN3L,
AURKA, AURKAIP1, AXDND1, AZI2, AZIN1, B3GALT4, B3GNT1, B3GNT7, B4GALNT3, B4GALT2, B4GALT5, BAG4, BAHCC1, BAMBI, BARHL1, BAZ1B, BBS12, BBS7, BCAP29, BCAS3, BCL11B, BCL9, BCL9L, BDH1, BDP1,
BEX1, BEX2, BFSP2, BICD1, BIRC6, BIRC7, BLOC1S2, BLTP1, BLTP2, BMP2K, BMP4, BMPER, BOC, BOLL, BRCA2, BRD1, BRD10, BRD9, BRF2, BRINP2, BROX, BRSK1, BRWD1, BRWD3, BSCL2,
BTAF1, BTBD2, BTBD8, BTBD9, BTG3, BTN2A2, BTNL8, BUB3, BZW1, C1S, C5, C8A, CA6, CA8, CACNA1A, CACNA1C, CACNA1E, CACNA1F, CACNA1G, CACNA1S, CACNG4, CAD, CAGE1, CALD1, CAMK2A,
CAMK2G, CAMSAP3, CAPN2, CARD10, CARD11, CARF, CARM1, CARMIL3, CARS2, CASP6, CASP8AP2, CATSPER2, CATSPERG, CAVIN4, CCDC14, CCDC146, CCDC150, CCDC39, CCDC57, CCDC74B, CCDC80, CCDC88A, CCN6, CCNJ, CCNK,
CCNT2, CCT5, CCT8, CD101, CD163, CD180, CD19, CD207, CD302, CD34, CD37, CD44, CD5, CD96, CDC123, CDC42BPA, CDC73, CDCA7, CDH12, CDH2, CDH20, CDH23, CDH3, CDH6, CDK10,
CDK11B, CDK13, CDK2AP1, CDK4, CDR1, CDS2, CEACAM18, CEBPZ, CELA3A, CELA3B, CELSR2, CEMIP, CEMIP2, CENPF, CENPH, CEP112, CEP152, CEP170, CEP19, CEP192, CEP250, CEP295, CEP70, CEP72, CEP83,
CEP89, CERS6, CES1, CFAP36, CFAP52, CFAP57, CFAP58, CFAP65, CFAP97, CFB, CHAF1A, CHD1, CHD1L, CHD2, CHD6, CHD7, CHRM4, CHRNA2, CHRNA3, CIAO3, CIAPIN1, CIDEC, CIITA, CIMAP1C, CIP2A,
CKAP5, CKS1B, CLASP1, CLASRP, CLCA1, CLDN12, CLEC12A, CLEC16A, CLEC4G, CLIP1, CLIP2, CLK1, CLOCK, CLPTM1, CLPX, CLTC, CLTCL1, CLUH, CMA1, CMYA5, CNDP2, CNGA1, CNGB3, CNN1, CNNM3,
CNNM4, CNOT1, CNOT12, CNOT4, CNOT8, CNST, CNTLN, CNTN2, CNTN3, CNTNAP1, CNTNAP4, CNTNAP5, COBL, COG5, COL16A1, COL19A1, COL1A2, COL28A1, COL2A1, COL4A2, COL4A2-AS2, COL4A5, COL5A1, COL6A2, COL6A3,
COL6A6, COLEC11, COMMD10, COPA, COPB2, COPG1, COPS4, COPS5, COPS6, CORO2B, COX4I1, CP, CPD, CPEB2, CPN1, CPNE6, CPQ, CPS1, CPT1B, CRAT, CRELD2, CRHR1, CRISPLD1, CROCC, CRTAC1,
CRTC3, CRYAB, CSMD2, CSMD3, CSPP1, CSRNP2, CST9L, CSTF2T, CTBP2, CTC1, CTNNA3, CTNNB1, CTNNBL1, CTNND1, CTNND2, CTPS1, CTSA, CTSS, CTTN, CTU2, CUBN, CUEDC2, CUL9, CUX1, CUX2,
CXXC1, CYB561, CYB5R4, CYBB, CYC1, CYCS, CYP2A7P1, CYP39A1, CYP3A5, CYP4B1, CYP4F12, CYP7B1, D2HGDH, DAAM2, DAGLA, DAZAP2, DAZL, DBF4, DBF4B, DBH, DBR1, DBT, DBX2, DCAF10, DCAF13,
DCAF15, DCAF8L1, DCDC2C, DCHS1, DCLRE1C, DCST2, DCTN1, DCTN2, DDAH2, DDX10, DDX11, DDX5, DDX51, DDX60, DDX60L, DEDD, DEFB119, DEFB127, DENND1B, DENND1C, DENND3, DENND4A, DENND6A, DENR, DEPDC5,
DEPTOR, DERL1, DGAT1, DGCR8, DGUOK, DHPS, DHX16, DHX35, DHX36, DHX57, DIAPH3, DICER1, DIDO1, DIPK1A, DIS3L, DISP3, DLG1, DLGAP3, DLX1, DMBT1, DMBX1, DMGDH, DMRT3, DNAH10, DNAH12,
DNAH14, DNAH17, DNAH2, DNAH3, DNAH5, DNAH6, DNAH7, DNAH8, DNAH9, DNAI3, DNAJC19, DNAJC2, DNAJC6, DNHD1, DNM1L, DOC2B, DOCK1, DOCK11, DOCK2, DOCK4, DOCK7, DOLPP1, DONSON, DOP1A, DOP1B,
DPEP1, DPPA2, DPYSL2, DQX1, DRAP1, DRC12, DRD2, DSCAML1, DSE, DSG1, DSG4, DSP, DST, DTX4, DUOX2, DUSP10, DUT, DVL3, DYNC1H1, DYNC1LI1, DYNC2H1, DYNC2I1, DYNC2LI1, DZIP3, E2F1,
E2F7, EARS2, EBF1, ECE1, ECE2, ECHDC2, EDAR, EED, EEF1A2, EEF1AKMT2, EEF1D, EEF2K, EEPD1, EFCAB6, EFEMP2, EFHB, EFL1, EFNA1, EFNA4, EFR3A, EGFR, EGR1, EGR3, EHBP1L1, EHMT1,
EHMT2, EIF2A, EIF2AK3, EIF2AK4, EIF3C, EIF3E, EIF4ENIF1, EIF4G1, EIF5A2, ELAC1, ELAC2, ELAPOR2, ELAVL3, ELAVL4, ELF2, ELK4, ELL2, ELOF1, ELP1, EMC2, EMC4, EMILIN2, EMILIN3, EML3, EML4,
EML5, EML6, ENDOD1, ENG, ENGASE, ENTPD6, ENTR1, EOGT, EOMES, EPB41, EPB41L4A, EPHA10, EPHA3, EPHB1, EPHB6, EPPK1, EPRS1, ERAP2, ERBB3, ERC2, ERCC6, ERCC6L, ERCC8, ERICH6B, ERO1B,
ERP29, ESPL1, ESYT2, ESYT3, ETAA1, EVI5, EXO5, EXOC2, EXOC4, EXOC5, EXOC6, EXT1, EXT2, EYA1, EYA4, F12, F13B, FAM110B, FAM111B, FAM131A, FAM135A, FAM135B, FAM13B, FAM162A, FAM168A,
FAM170A, FAM184A, FAM184B, FAM53C, FAM81B, FAM86C1P, FANCA, FANCD2, FANCE, FANCM, FARP1, FASTKD3, FASTKD5, FAT4, FBLN2, FBN2, FBN3, FBXL13, FBXL17, FBXL2, FBXO10, FBXO15, FBXO17, FBXO36, FBXO38,
FBXO40, FBXO5, FBXO7, FBXO9, FBXW10, FBXW10B, FBXW8, FCGBP, FDXACB1, FER1L6, FERMT2, FEZ1, FGB, FGF10, FGF5, FGG, FGGY, FHIP1B, FHIT, FIBCD1, FIP1L1, FKBP9, FLCN, FLG, FLNB,
FMNL3, FMO5, FN1, FNDC3B, FOXC2, FOXD4, FOXF1, FOXP1, FOXP2, FPR1, FPR2, FRAS1, FREM3, FRG1BP, FRG2, FRMD8, FRMPD3, FRMPD4, FSCN3, FSD1L, FSIP2, FTCD, FTO, FUT3, FXR2,
FYTTD1, FZD10, FZD6, G3BP1, GABBR2, GABRA6, GAD2, GALC, GALNT10, GALNT11, GALNT18, GALNT8, GALR2, GAREM2, GARIN6, GAS2L1, GASK1A, GASK1B, GATAD2A, GBA1, GBA2, GBF1, GBP4, GCK, GCNT2,
GCNT2P1, GDAP1L1, GDF2, GDI2, GDNF, GEMIN4, GEMIN5, GEN1, GFM1, GFOD2, GGA3, GGCX, GGPS1, GGTLC2, GHR, GINS2, GJA9, GLB1L2, GLCCI1, GLE1, GLG1, GLI3, GLRA1, GLS2, GLUD1,
GLYR1, GMCL1, GMEB2, GNAI1, GNAI3, GNAL, GNB5, GNL3, GNPNAT1, GNS, GOLGA4, GPAA1, GPANK1, GPATCH3, GPBAR1, GPLD1, GPM6A, GPNMB, GPR141, GPR156, GPR158, GPR162, GPR63, GPR85, GPRIN3,
GPT2, GRAMD1A, GRAMD4, GRHPR, GRIK2, GRIK3, GRIN2C, GRIP2, GRK6, GRM3, GRSF1, GSAP, GSE1, GSPT1, GSPT2, GSTA4, GSTM5, GTF2E1, GTF2IRD2B, GTF3C3, GTF3C4, GTPBP10, GUCA1C, GUK1, GXYLT1,
GYG1, GYS2, H1-8, H2AZP2, H3C10, HAL, HAO1, HARS1, HAS2, HASPIN, HAUS8, HBP1, HDLBP, HEATR1, HECA, HECTD1, HECTD3, HEG1, HELZ, HELZ2, HEPHL1, HERC1, HERC2, HES6, HEY2,
HFE, HGF, HHATL, HHIPL1, HIPK2, HIVEP1, HK1, HLA-B, HLA-C, HMCN1, HMGCR, HNF1A, HNF1B, HNRNPA0, HNRNPA2B1, HNRNPA3, HNRNPK, HOOK1, HOOK3, HOXA1, HOXB6, HOXC4, HOXC8, HOXD3, HOXD4,
HPS4, HPSE, HRH2, HRH4, HSD17B1, HSD17B4, HSPA14, HSPA2, HSPB1, HSPH1, HTR2C, HTR3A, HUNK, HVCN1, HYAL1, HYDIN, ICOSLG, IDE, IDH3B, IDI2, IFI16, IFNAR2, IFT122, IFT172, IFT46,
IFT74, IGF1R, IGHMBP2, IGSF10, IGSF3, IGSF6, IKBKB, IKBKE, IL15RA, IL17C, IL2, IL20RB, IL23R, IL27RA, IL2RB, IL31, IL34, IL7R, ILF2, IMPDH2, INF2, INO80B, INO80D, INPP5J, INSL3,
INTS3, INTS5, INTS7, INTS9, IPO11, IPO13, IPO5, IPO8, IRAK3, IRF2, IRF7, IRF8, IRF9, IRGQ, ISG20L2, ISLR2, ISM1, ISX, ITCH, ITFG1, ITGA4, ITGA6, ITGA7, ITGAL, ITGAX,
ITGB1, ITGB4, ITGB6, ITPR1, ITPR3, ITPRID2, ITPRIPL1, IWS1, JAG1, JAK2, JAK3, JAM2, JARID2, JMJD1C, KALRN, KAT14, KAT6B, KAT7, KBTBD2, KCNA2, KCNA3, KCNAB1, KCNB1, KCNH3, KCNH6,
KCNK15, KCNMB3, KCNN2, KCNQ4, KCNS3, KCNU1, KDM1B, KEL, KIAA0408, KIAA0753, KIAA1549, KIAA1586, KIAA1755, KIDINS220, KIF13A, KIF16B, KIF1A, KIF20A, KIF21A, KIF21B, KIF23, KIF24, KIF26B, KIF27, KIF4B,
KIR2DL4, KLHDC8B, KLHL12, KLHL36, KLHL8, KLK11, KLRB1, KLRG1, KMT2C, KMT2D, KMT2E, KNTC1, KRR1, KRT10, KRT16, KRT2, KRT31, KRT6C, KRT72, KRT80, KRTAP10-6, KRTAP5-4, KRTAP9-1, KSR2, KYNU,
L2HGDH, LACRT, LACTB, LAMA2, LAMA3, LAMA5, LAMB2, LAMB3, LAMC1, LAMC3, LAMTOR2, LAMTOR3, LARGE1, LARP1, LARP4, LARS2, LBR, LCOR, LDB2, LDLRAD2, LECT2, LENG1, LGR5, LGSN, LHFPL4,
LHFPL5, LIG3, LILRA3, LILRB1, LIM2, LIMA1, LIPT1, LIX1, LMBR1L, LMBRD1, LMF1, LMOD1, LOXL2, LPAR1, LPGAT1, LPIN2, LPXN, LRCH1, LRFN5, LRIT1, LRP1, LRP1B, LRP2, LRP2BP, LRP4,
LRP5, LRP6, LRRC19, LRRC24, LRRC36, LRRC37B, LRRC42, LRRC49, LRRC53, LRRC8C, LRRIQ3, LRRK2, LRRN1, LRRN2, LRRN3, LRRN4, LRTM1, LSM10, LSM11, LTN1, LUC7L2, LUC7L3, LUZP2, LY6H, LYPLA1,
LYSMD4, LYST, LYZL6, MACF1, MAGEC1, MAGED1, MAGEE2, MAGI1, MAML2, MAN2A2, MAN2B2, MANBA, MANSC1, MAP1LC3A, MAP2K3, MAP2K4, MAP2K5, MAP3K1, MAP3K12, MAP3K14, MAP3K15, MAP3K19, MAP4K3, MAPK6, MAPK8IP3,
MARCHF6, MARCHF7, MARK3, MAS1L, MASP1, MAVS, MB21D2, MBD6, MCF2L2, MCHR2, MCM10, MCM2, MCM9, MCOLN1, MDC1, MDGA2, MDH1B, MDM2, MDN1, ME3, MED12L, MED13L, MED8, MEF2C, MEI1,
MELK, MELTF, MEP1B, METTL13, METTL18, MFAP3, MFN1, MFSD6L, MGAT3, MGAT5, MGRN1, MIA2, MICU3, MIER1, MIGA1, MINDY3, MINK1, MKI67, MKLN1, MLF2, MLLT1, MLPH, MLXIP, MMD, MMGT1,
MMP1, MMP10, MMP27, MMRN2, MMS19, MN1, MNDA, MOB3B, MORC2, MPO, MPP4, MPV17L2, MPZ, MPZL3, MRGPRX3, MRM3, MRPL28, MRPL37, MRPL38, MRPL43, MRPL47, MRPL57, MRPS10, MRPS2, MRPS30,
MSANTD1, MSH2, MSRB3, MST1R, MTA3, MTCL2, MTERF4, MTF1, MTF2, MTHFD1, MTNR1B, MTOR, MTR, MTUS1, MUC12, MUC17, MUC19, MUC20, MUC21, MUC4, MUC5AC, MUC5B, MUC6, MVK, MX2,
MYBBP1A, MYBL1, MYF6, MYH11, MYH4, MYH7B, MYL10, MYL3, MYLK2, MYO16, MYO19, MYO1B, MYO1C, MYO1D, MYO5B, MYO5C, MYO7A, MYO9A, MYOCD, MYOF, MYOM1, MYSM1, MYT1L, N4BP1, NAA20,
NAALADL1, NAALADL2, NACA, NADK, NADSYN1, NAGLU, NAP1L1, NAT9, NAV3, NAXD, NBAS, NBEA, NBEAL1, NBN, NCAPD3, NCBP2, NCK2, NCKAP1, NCKAP5, NCOA2, NCOA3, NCOA4, NCOA5, NCOA7, NCR3LG1,
NDEL1, NDNF, NDRG4, NDST2, NDUFS2, NDUFV1, NDUFV2, NDUFV3, NEB, NECTIN4, NEDD4L, NEDD8, NEFH, NEK1, NEK11, NEK8, NELFB, NELFCD, NES, NEU1, NF1, NFKBIB, NFRKB, NGEF, NGLY1,
NIBAN2, NID1, NIFK, NINL, NIPBL, NLE1, NLGN1, NLGN2, NLGN4X, NLRC3, NLRC5, NLRP4, NOD1, NOL6, NOP58, NOS2, NOS3, NOTCH1, NOTCH4, NPC1L1, NPEPPS, NPNT, NR1D1, NR4A3, NR5A2,
NRIP1, NRP2, NRXN2, NSD1, NSD3, NSFL1C, NSG1, NSUN3, NSUN5, NSUN6, NT5C3A, NT5E, NTPCR, NUB1, NUCB2, NUP133, NUP153, NUP210, NUP214, NUP35, NVL, NWD2, NXF1, NXPE4, NYNRIN,
OBSCN, OCSTAMP, OGDH, OGT, OLIG3, OMG, OPHN1, OPLAH, OPRD1, OR10A4, OR10AG1, OR10G3, OR10G4, OR10G9, OR13F1, OR1A2, OR1C1, OR1I1, OR1S2, OR2J3, OR2L2, OR4C13, OR4K14, OR51A2, OR51A4,
OR51H1, OR51T1, OR51V1, OR52B6, OR52N1, OR52W1, OR5AC2, OR5B17, OR5D3, OR5H1, OR5H14, OR5M8, OR5T2, OR6B2, OR6C4, OR6T1, OR7C2, OR8I2, OR8U3, ORC1, ORMDL1, OSBP2, OSBPL2, OSBPL6, OSGIN2,
OTUB1, OTUD6A, OTULINL, OVOL2, OXR1, P2RX3, P2RY1, P3H1, P3H2, P4HTM, PA2G4, PACC1, PAIP1, PAK5, PALD1, PALLD, PALS1, PAPPA2, PAPSS2, PAQR5, PAQR8, PARP8, PARPBP, PATL1, PAX8,
PBX1, PCDH15, PCDHA13, PCDHA2, PCDHAC1, PCDHB11, PCDHB12, PCDHB18P, PCDHB5, PCDHB7, PCDHGA3, PCDHGB2, PCDHGB3, PCF11, PCID2, PCLO, PCM1, PCNT, PCSK2, PCSK6, PDCD1, PDCL2, PDE3B, PDE4B, PDE4DIP,
PDE6A, PDGFB, PDGFD, PDGFRB, PDIA4, PDK3, PDS5B, PDSS1, PDSS2, PDXDC1, PDZD2, PDZD7, PEG3, PELI1, PELP1, PER1, PEX2, PEX5L, PFKFB4, PFKP, PGBD2, PGLS, PGM1, PGR, PHC2,
PHF14, PHF20, PHF20L1, PHF21A, PHF3, PHIP, PHKB, PHLDB1, PI15, PI4K2B, PIAS2, PIAS3, PIAS4, PIGG, PIGK, PIGU, PIK3C2B, PIK3R4, PILRA, PIP4K2B, PITPNM1, PITPNM2, PIWIL1, PIWIL2, PJA1,
PKD1L1, PKD2L2, PKDREJ, PKHD1L1, PKP2, PKP4, PLA2G12A, PLAAT1, PLAU, PLB1, PLBD1, PLCB3, PLCB4, PLCE1, PLCG1, PLCL1, PLD1, PLD5, PLEC, PLEK, PLEKHA1, PLEKHA6, PLEKHG1, PLEKHG7, PLG,
PLK2, PLOD3, PLPPR5, PLSCR5, PLXDC2, PLXNA2, PLXNA3, PMEL, PML, PMM2, PMP2, PMPCB, PNMA2, PODN, POLD3, POLE2, POLH, POLQ, POLR1A, POLR1B, POLR1D, POLR2A, POLR3A, POLR3C, POM121C,
POM121L2, POM121L4P, POMT2, POMZP3, POR, POTEJ, PPFIA1, PPFIA3, PPFIBP2, PPIL3, PPL, PPM1D, PPM1H, PPOX, PPP1R15B, PPP1R3A, PPP2CB, PPP4R1L, PPP4R3B, PPP6R2, PPRC1, PRAG1, PRAME, PRAMEF2, PRDM2,
PRDM9, PRDX2, PRDX4, PREPL, PREX1, PRG2, PRH2, PRKAA1, PRKAB2, PRKACA, PRKD1, PRKD2, PRKDC, PROS1, PROX2, PRPF18, PRPF19, PRPF3, PRPF31, PRPF6, PRPF8, PRR14L, PRR15L, PRRC2C, PRSS2,
PRSS21, PRSS50, PSAP, PSEN2, PSG6, PSMB2, PSMB3, PSMC5, PSMD1, PSME4, PSPH, PTAFR, PTCD2, PTCH1, PTEN, PTH1R, PTH2R, PTK7, PTP4A2, PTPN11, PTPN12, PTPN13, PTPRB, PTPRD, PTPRF,
PTPRM, PTPRN, PTPRN2, PTPRO, PTPRU, PTPRZ1, PUF60, PUS10, PWWP2A, PWWP3B, PYHIN1, QSER1, QSOX2, RAB1A, RAB44, RABEP2, RABGAP1, RABGGTB, RAD1, RAD50, RAD51AP1, RAD52, RAD54B, RADIL, RAE1,
RAI14, RALGAPA1, RALGAPA2, RALGAPB, RANBP17, RANBP6, RANBP9, RAPGEF6, RAPH1, RASAL2, RASD2, RASSF4, RASSF5, RAVER1, RBAK, RBCK1, RBL2, RBM14, RBM41, RBM6, RBMX, RBP1, RC3H1, RCHY1, RCN1,
RECK, RECQL4, RELB, RELN, RERE, REST, RETREG1, REV1, REV3L, RFC3, RFC4, RFK, RFX1, RFX6, RGL1, RGMA, RGMB, RGS12, RHOT1, RIMBP2, RIN2, RIPK1, RIPK2, RIPOR2, RMI1,
RNASE2, RNASEH1, RNASEL, RNF10, RNF111, RNF133, RNF167, RNF19A, RNF31, RNF32, RNMT, ROBO1, ROS1, RP1, RP2, RPA4, RPAP2, RPL10L, RPN1, RPRD2, RPSA, RPUSD4, RRAGA, RRAGC, RRP12,
RRP36, RSBN1L, RSF1, RSL1D1, RSPO4, RTEL1, RTL9, RUMY4, RUNX1T1, RUSC1, RXRG, RYR2, S100PBP, S1PR3, SACS, SAFB2, SAGE1, SALL2, SAMD3, SAMHD1, SAP130, SARDH, SARS2, SART3, SASS6,
SBF2, SCAF11, SCAPER, SCARB2, SCG2, SCGB3A2, SCIN, SCN11A, SCN3A, SCN8A, SCRIB, SCYL2, SDC1, SEC14L2, SEC23A, SEC24A, SEC31A, SELE, SELENBP1, SEMA3D, SEMA5A, SEMA5B, SEMA6A, SEMA6C, SEMG1,
SEPHS2, SERBP1, SERPINE2, SETD1A, SETD1B, SETD2, SETD4, SETX, SF3A1, SF3A3, SFRP1, SGCB, SGCZ, SGIP1, SGO1, SGO2, SGSM1, SGSM2, SH3KBP1, SH3PXD2B, SH3RF2, SHANK1, SHC1, SHLD2, SHTN1,
SI, SIDT1, SIN3A, SIN3B, SIPA1L2, SIRPB1, SIRPG, SIRT5, SLC10A2, SLC12A1, SLC12A4, SLC12A5, SLC12A6, SLC12A7, SLC13A3, SLC15A2, SLC15A4, SLC16A5, SLC16A6, SLC17A2, SLC17A8, SLC1A5, SLC1A6, SLC20A2, SLC22A24,
SLC25A10, SLC25A15, SLC25A20, SLC25A32, SLC25A36, SLC25A46, SLC26A3, SLC26A4, SLC26A5, SLC26A7, SLC26A9, SLC29A1, SLC2A2, SLC30A3, SLC30A5, SLC30A8, SLC35A3, SLC35D1, SLC38A5, SLC38A9, SLC39A14, SLC39A9, SLC43A3, SLC44A5, SLC4A11,
SLC4A2, SLC4A3, SLC5A11, SLC5A7, SLC60A1, SLC6A4, SLC71A1, SLC7A2, SLC7A4, SLC8A3, SLC9A6, SLC9A8, SLC9C2, SLCO4A1, SLF1, SLFN5, SLIRP, SLIT2, SLK, SLMAP, SLX4, SMAD1, SMARCA2, SMARCA5, SMC3,
SMC4, SMG1, SMG6, SMIM2, SMPD2, SMS, SMUG1, SMURF1, SNAP25, SNAPC4, SNCAIP, SNRK, SNRPA1, SNTA1, SNTB1, SNX15, SNX25, SNX29, SNX29P2, SORL1, SOX30, SP3, SP7, SPAG16, SPAG17,
SPAG5, SPART, SPATA13, SPATA21, SPATS2, SPATS2L, SPEN, SPG7, SPIDR, SPO11, SPOCD1, SPON1, SPRED1, SPSB2, SPTBN2, SRCAP, SREBF2, SRF, SRFBP1, SRP54, SRRM2, SRRT, SSBP2, SSUH2, ST14,
ST18, ST3GAL4, ST6GAL1, ST6GAL2, ST6GALNAC3, ST6GALNAC4, ST7L, STAG1, STAG2, STAG3, STAP1, STAR, STAT1, STATH, STIL, STK3, STK31, STOX1, STRA6, STRIP1, STT3A, STX16, STYXL2, SULT1A1, SULT4A1,
SUN1, SUV39H1, SV2A, SVEP1, SVOP, SVOPL, SYCP2, SYNC, SYNE1, SYNE2, SYNGAP1, SYNM, SYNPR, SYT10, SYT15, SYTL3, TACC2, TACC3, TACR1, TAF10, TAF2, TAF4B, TAF9, TAGLN, TANC2,
TANGO6, TAP1, TARBP1, TAS2R50, TASP1, TBC1D10A, TBC1D2, TBC1D8, TBC1D9, TBCK, TBL1X, TBL1XR1, TBPL2, TCF12, TCF20, TCF21, TCF25, TCF7, TCFL5, TCTN2, TDRD5, TDRD6, TDRD9, TECPR1, TECTA,
TEKT1, TEKT5, TEX11, TEX15, TFAP2E, TFCP2, TFEB, TFG, TFIP11, TG, TGFBR1, TGFBRAP1, TGIF2, TGM1, TGM3, TGM6, THBS2, THNSL2, THOC2, THOC5, THRAP3, THSD1, THSD7B, TIAM1, TIMP1,
TIPARP, TIPRL, TK2, TKT, TLE4, TLL1, TLN1, TLR5, TLR8, TLR9, TM7SF3, TM9SF1, TMC5, TMCC1, TMED8, TMEM106A, TMEM131, TMEM131L, TMEM132B, TMEM167A, TMEM220, TMEM25, TMEM43, TMEM44, TMEM45A,
TMEM45B, TMEM67, TMEM79, TMIGD2, TMOD1, TNIK, TNIP1, TNNI3K, TNPO2, TNPO3, TNRC6A, TNRC6B, TNRC6C, TNXB, TOGARAM1, TOM1L2, TOMM34, TOP2B, TOX, TP53, TP53BP1, TP53TG5, TP63, TPBG, TPCN1,
TPM2, TPR, TPRN, TPTE2, TRAF6, TRAK1, TRAK2, TRAM1, TRANK1, TRAPPC10, TRDN, TRIB3, TRIM14, TRIM15, TRIM16, TRIM3, TRIM4, TRIM49B, TRIM59, TRIO, TRIP12, TRIP4, TRMT6, TRMU, TRPC1,
TRPC4, TRPM1, TRPV1, TRRAP, TSC22D1, TSEN2, TSGA10IP, TSHR, TSHZ1, TSN, TSNARE1, TSPAN3, TSPEAR, TSPOAP1, TSR1, TSSK1B, TSSK3, TTBK1, TTC27, TTLL7, TTLL8, TTN, TUBA3E, TUBA8, TUBGCP5,
TUBGCP6, TXNDC9, TYRP1, TYW5, U2SURP, UAP1, UBA1, UBE2O, UBE2SP2, UBE3C, UBFD1, UBLCP1, UBN1, UBQLN3, UBQLNL, UBR2, UBR5, UGT1A10, UGT1A7, UGT1A9, UGT2A3, UGT2B7, UMODL1, UNC45A, UNC50,
UNC79, UNC93A, UNK, UNKL, URB2, UROD, USF3, USH1C, USH2A, USP11, USP14, USP19, USP31, USP34, USP37, USP40, USP49, USP5, USP54, USP6NL, USP9X, UTP11, UTP14C, UTP15, UTRN,
VANGL2, VAX2, VCP, VIRMA, VIT, VPS13A, VPS13B, VPS13C, VPS13D, VPS28, VPS39, VPS52, VPS53, VSTM1, VTN, VWA3B, VWCE, VWDE, VWF, WASL, WDFY1, WDR11, WDR25, WDR27, WDR3,
WDR35, WDR49, WDR7, WDR72, WDR75, WDR82, WDR87, WHAMM, WIF1, WNK1, WNT10B, WNT16, WNT2, WNT5A, XIRP1, XIRP2, XKR4, XKR9, XPA, XRN1, XRN2, YAP1, YJU2, YME1L1, YWHAQ,
ZAP70, ZBED4, ZBTB12, ZBTB37, ZBTB38, ZBTB4, ZBTB41, ZBTB44, ZBTB7A, ZC2HC1A, ZC3H11A, ZC3H7A, ZC3HC1, ZCCHC7, ZDBF2, ZDHHC11, ZDHHC5, ZDHHC8, ZEB2, ZFAND1, ZFAND4, ZFHX2, ZFHX4, ZFP37, ZFP64,
ZFYVE9, ZHX1, ZIC3, ZIM2, ZMAT1, ZMYM1, ZMYM4, ZMYND8, ZNF112, ZNF14, ZNF195, ZNF2, ZNF200, ZNF205, ZNF222, ZNF234, ZNF248, ZNF251, ZNF252P, ZNF254, ZNF257, ZNF268, ZNF283, ZNF285, ZNF296,
ZNF317, ZNF324, ZNF334, ZNF345, ZNF354B, ZNF385B, ZNF420, ZNF432, ZNF433, ZNF443, ZNF451, ZNF479, ZNF513, ZNF516, ZNF518A, ZNF528, ZNF555, ZNF561, ZNF565, ZNF568, ZNF583, ZNF584, ZNF585A, ZNF592, ZNF598,
ZNF599, ZNF605, ZNF614, ZNF622, ZNF624, ZNF638, ZNF644, ZNF649, ZNF664, ZNF670, ZNF679, ZNF691, ZNF700, ZNF711, ZNF713, ZNF736, ZNF749, ZNF75D, ZNF768, ZNF771, ZNF778, ZNF786, ZNF789, ZNF80, ZNF823,
ZNF831, ZNF836, ZNF839, ZNF85, ZNF879, ZNF99, ZNFX1, ZNHIT2, ZSCAN20, ZSCAN32, ZSCAN5C, ZSWIM1, ZSWIM3, ZSWIM8, ZW10, ZWILCH, ZZEF1

Gene list: HCC1569
disease: primary metaplastic carcinoma (Cell Line Ontology, CLO_0003640)
